sostdc1
Homo sapiens, Harmonizome dataset GeneRIF Biological Term Annotations

sclerostin domain containing 1. This gene is a member of the sclerostin family and encodes an N-glycosylated, secreted protein with a C-terminal cystine knot-like domain. This protein functions as a bone morphogenetic protein (BMP) antagonist. Specifically, it directly associates with BMPs, prohibiting them from binding their receptors, thereby regulating BMP signaling during cellular proliferation, differentiation, and programmed cell death. [provided by RefSeq, Jul 2008] (NCBI Entrez Gene Database, 25928)

Set type: biological term
Association: gene-biological term associations from literature-supported statements describing functions of genes
Measurement: association by literature curation

Genes (6):
- BMP7 (bone morphogenetic protein 7)
- HR (HR lysine demethylase and nuclear receptor corepressor)
- SOSTDC1 (sclerostin domain containing 1)
- DKKL1 (dickkopf like acrosomal protein 1)
- VDR (vitamin D receptor)
- SOST (sclerostin)
